Organism: Homo sapiens
Source: Enrichr library ENCODE TF ChIP-seq 2015
Set type: target genes near binding peaks of a transcription factor in ChIP experiments
Resource: http://genome.ucsc.edu/ENCODE/downloads.html

Genes (2000):
AAGAB, AARSD1, ABCB7, ABCC12, ABCD2, ABHD14B, ABL2, ABTB3, ACAD10, ACAD9, ACBD5, ACE, ACIN1, ACOX3, ACTL10, ACTL6B, ACTL7A, ACVR1C, ACYP1, ADAMTS6, ADCY7, ADGRF1, ADH4, ADH5, ADI1,
ADIG, AFMID, AGBL5, AGO1, AGPAT2, AGPAT5, AGPS, AHDC1, AIFM1, AIFM2, AIM2, AIMP1, AK4, AK7, AKAP5, AKAP6, AKIRIN2-AS1, AKNA, AKR1B15, ALDOC, ALG12, ALKBH4, ALKBH6, ALKBH7, ALOXE3,
ALPK1, AMACR, AMZ2, AMZ2P1, ANAPC2, ANGEL2, ANGPT2, ANGPTL1, ANGPTL4, ANGPTL6, ANK2, ANKRD13A, ANKRD2, ANKRD24, ANKRD40, ANKRD45, ANKRD55, ANKRD63, ANKRD7, ANKS3, ANTKMT, ANXA3, AP1AR, AP3B2, AP3S1,
AP5B1, AP5S1, APAF1, APBA3, APBB1, APEX2, APOA4, APOC1, APOD, AQP10, AQR, ARAP1, ARB2A, AREL1, ARHGAP10, ARHGEF10, ARHGEF17, ARL5A, ARL5B, ARL9, ARMC6, ARMC7, ARMCX6, ARMH4, ARPC4,
ARPC4-TTLL3, ASAH2B, ASAP3, ASB1, ASB13, ASCC3, ASIP, ASPSCR1, ATF1, ATG10, ATG12, ATOSA, ATP1B4, ATP23, ATP2C1, ATP5ME, ATP5MF, ATP5MF-PTCD1, ATP5MK, ATP6V0D1, ATP6V1C1, ATP6V1D, ATP6V1E1, ATXN1L, AUNIP,
AUP1, AURKA, AVEN, AXDND1, B3GNT1, B3GNT6, B4GALT7, BACH1, BAD, BAG4, BATF, BAX, BBS10, BBS12, BBS2, BEST1, BEST4, BICDL3P, BICRA, BICRAL, BIK, BIRC3, BLK, BLOC1S1, BLOC1S1-RDH5,
BLVRA, BMAL2, BMP10, BMS1P4, BNIP3L, BOD1L1, BOK, BORCS7, BORCS7-ASMT, BPGM, BPNT1, BRAP, BRAT1, BRCA1, BRICD5, BRINP3, BTBD10, BTBD9, BTG2, BTN2A1, BZW2, C10orf88, C11orf71, C14orf119, C17orf78,
C18ORF21, C19orf25, C1D, C1orf174, C1orf220, C1orf53, C1S, C2orf15, C3AR1, C3orf80, C6orf62, C8orf58, C8orf82, C9orf40, CA5B, CA5BP1, CABLES2, CACTIN-AS1, CALB1, CALR3, CAMK2N2, CAND2, CAPRIN2, CAPZB, CARD10,
CARD8-AS1, CARMIL3, CASK, CCDC12, CCDC137, CCDC169, CCDC169-SOHLH2, CCDC183, CCDC33, CCDC40, CCDC43, CCDC47, CCDC69, CCDC71, CCDC82, CCDC9, CCDC90B, CCDC9B, CCKAR, CCL21, CCL24, CCND2, CCND3, CCNF, CCR9,
CCT6A2P, CCT6B, CD300LB, CD37, CD6, CD8A, CD99L2, CDC20B, CDC26, CDC42SE2, CDC73, CDCA5, CDH10, CDK11A, CDK11B, CDK19, CDK5RAP1, CDKL3, CDKN1A, CDKN2AIP, CDON, CEACAM18, CEBPA, CENPC, CENPQ,
CEP104, CEP162, CEP19, CEP290, CEP57L1, CEP83, CES1, CETN3, CFAP206, CFAP298, CFAP299, CFAP69, CFAP74, CFHR5, CGGBP1, CHMP2B, CHP2, CHRAC1, CHRNB3, CHTF8, CIAO1, CIAPIN1, CILK1, CIMAP3, CISD2,
CLCN1, CLCN3, CLCN5, CLDN20, CLDN7, CLMB, CLN3, CMC4, CNBD2, CNP, CNPY4, CNRIP1, COA5, COA6, COA7, COG8, COMMD1, COMMD10, COMMD5, COPB2, COPG1, COPG2, COPS2, COPS7B, COQ10A,
COQ2, COQ5, COQ9, COX11, COX4I1, COX6B1, COX7A2, COXFA4, COXFA4L2, CPNE7, CPQ, CPSF3, CPTP, CRELD1, CRH, CRYBB1, CRYGA, CRYL1, CRYZ, CS, CSAD, CSGALNACT2, CSNK1G2, CSNK1G3, CSTA,
CSTF1, CSTF2, CSTF2T, CSTPP1, CTDNEP1, CTNNA3, CTNNBIP1, CTRC, CTSC, CTSL3P, CTSS, CTSV, CTTN, CUL2, CWC15, CWF19L1, CXCL1, CXorf65, CXXC1, CYP4B1, CYP4V2, DACT3, DAD1, DAPL1, DBIL5P,
DBNDD1, DBNL, DCAF15, DCBLD2, DCTD, DCTN5, DCUN1D3, DDX23, DDX41, DDX47, DDX56, DDX60L, DEAF1, DEF8, DEFA5, DEFB119, DEFB124, DEFB132, DENND2D, DENND4A, DEPDC1B, DEPP1, DESI1, DFFB, DHRS12,
DHRS3, DHRS4, DHRSX, DHX35, DHX38, DICER1, DIDO1, DIS3L2, DLG4, DMBX1, DNAAF8, DNAI7, DNAJA1, DNAJA3, DNAJB7, DNAJC12, DNAJC14, DNAJC17, DNAJC18, DNAJC22, DNAJC27, DNAJC27-AS1, DNAJC28, DNASE1, DNMT3A,
DNTTIP1, DOCK4, DOCK9, DOHH, DOK4, DOLK, DORIP1, DPF3, DPP9, DPRXP4, DSCC1, DSG1, DTWD1, DTX3L, DTYMK, DUS1L, DUS4L, DUSP10, DUSP21, DYNC2I2, DYNLL2, DYNLT1, DZIP3, ECD, ECI1,
EDC3, EEF1AKMT2, EEF1AKMT3, EEF1B2, EEFSEC, EFHD1, EFNA4, EHHADH, EIF2AK4, EIF2B3, EIF3I, EIF5, EMC7, EMC8, EMC9, EME1, ENDOV, ENKD1, ENSA, ENTR1, EPB42, EPC2, EPCIP, EPG5, ERCC3,
ERCC6L, ERG28, ERICH6, ERMAP, ERMARD, ERMN, ERO1B, ERRFI1, ESR2, ESRRA, ESYT2, EVA1B, EVI2B, EXOC3, EXOC3-AS1, EXOC3L4, EXOC8, EXOSC4, EXOSC9, F2, FA2H, FAABTP, FABP12, FABP6, FAM135A,
FAM149B1, FAM161A, FAM161B, FAM181B, FAM216A, FAM222A, FAM227B, FAM234B, FAM24B, FAM24B-CUZD1, FAM3A, FAM47E, FANCB, FANCD2, FARSB, FASN, FASTKD3, FASTKD5, FBH1, FBN3, FBXL15, FBXL19, FBXL2, FBXL3, FBXL6,
FBXO4, FBXW11, FBXW2, FBXW7, FCER1G, FCRLA, FCRLB, FGD4, FHL1, FICD, FKTN, FLJ36000, FLJ36777, FLJ40852, FLT3LG, FLVCR1-DT, FN3K, FOXA1, FOXD3, FOXG1, FOXJ2, FOXRED1, FPR3, FRAT1, FRMD8,
FRS3, FSAF1, FSD2, FTCDNL1, FUBP3, FUNDC2, FUOM, FXN, FZD4, FZD7, G6PD, GABPB2, GABRA3, GAL3ST4, GALE, GALK1, GALM, GALNT11, GALNT15, GALNT4, GALNT5, GALNT6, GAN, GAREM1, GARIN5A,
GBA1, GBP4, GCC2, GDAP2, GDF2, GDPD5, GET1, GET3, GFM2, GGA2, GGH, GHDC, GID4, GK, GLCE, GLE1, GLI4, GLMP, GLRA3, GLT8D1, GLT8D2, GMDS, GMFB, GMIP, GNAI3,
GNG3, GNPAT, GNPDA1, GNRHR2, GNS, GOLGA8B, GORAB, GP6, GPALPP1, GPATCH3, GPC2, GPLD1, GPN1, GPR107, GPR153, GPR160, GPR176, GPR183, GPR37, GPR37L1, GPR68, GPR87, GPX8, GRINA, GRK2,
GRK4, GRPEL1, GRPR, GSDME, GSTT1, GSTZ1, GTF2F1, GTF2I, GTF3C6, GTSE1, GTSE1-DT, GVINP1, GYPE, H2AC16, H2BC18, H2BC21, H3C6, H4C3, H4C9, HACD1, HACE1, HACL2, HAPLN3, HARS1, HAS3,
HASPIN, HBB, HCAR1, HCCS, HCFC2, HCG25, HDAC1, HDHD2, HDHD3, HEATR5A, HEATR6, HECA, HEMK1, HEMK2, HEPHL1, HEXA, HEXA-AS1, HIBADH, HID1, HINFP, HIP1R, HKDC1, HMGCS2, HMGN2, HMGN5,
HNRNPA1L2, HNRNPA3P1, HNRNPU, HOOK2, HP1BP3, HSBP1, HSD17B13, HSP90AB4P, HSP90B3P, HSPB3, HTT, HYAL3, HYCC2, HYOU1, ICAM1, ICE1, IDH3B, IFIH1, IFITM2, IFITM3, IFT122, IFT172, IFT20, IFT46, IFT57,
IFT70A, IFT70B, IFT74, IGF1, IGF1R, IGFBP6, IKBKG, IL17RC, IL17RE, IL1A, IL1B, IL21, IL2RG, IL6R, IMP4, INAFM1, ING5, INKA1, INO80, INTS14, INTS15, INTS8, IPPK, IQCF6, IQCJ,
IQCJ-SCHIP1, IRAK1BP1, IRF3, IRS2, IRX5, ISM2, ITGA3, ITGA4, ITGB1BP1, ITGB1BP2, ITM2C, ITPA, ITPK1, IWS1, JADE2, JMJD6, JPH1, JRKL, KAT2B, KAT5, KAT6B, KATNAL1, KATNB1, KBTBD3, KBTBD4,
KCMF1, KCNAB1, KCNAB2, KCNIP4-IT1, KCTD1, KCTD10, KCTD15, KCTD19, KCTD21, KDELR3, KDF1, KDM4C, KDM8, KDSR, KIAA0408, KIAA0825, KIAA1328, KIF18B, KIF24, KIF26B, KIF9, KIT, KLC1, KLF2, KLHDC1,
KLHDC4, KLHL17, KLHL18, KLHL2, KLHL32, KLHL42, KMT5B, KNOP1, KPNA5, KPTN, KRABD2, KRT42P, KRT8, KRTAP19-3, KRTAP20-1, KRTAP21-2, LAMA5, LATS2, LAX1, LGALS8-AS1, LHX9, LIMA1, LINC00235, LINC00460, LINC00482,
LINC00619, LINC01446, LINC01558, LINC02694, LINC02716, LINC02872, LIPT1, LLPH, LMNTD2, LMOD1, LMTK3, LOC100009676, LOC100128640, LOC100128822, LOC100129387, LOC100130557, LOC100130581, LOC100130987, LOC100131067, LOC100131496, LOC100133612, LOC100133957, LOC100134368, LOC100134713, LOC100216546,
LOC100268168, LOC100287314, LOC100288069, LOC100288842, LOC100289230, LOC100289561, LOC100294362, LOC100335030, LOC100500773, LOC100500938, LOC100505681, LOC100505715, LOC100505854, LOC100505875, LOC100506068, LOC100506136, LOC100506178, LOC100506207, LOC100506474, LOC100506599, LOC100506686, LOC100506930, LOC100507053, LOC100507066, LOC100507194,
LOC100507424, LOC100507600, LOC100630923, LOC144486, LOC145837, LOC150776, LOC151300, LOC157273, LOC200261, LOC219731, LOC220729, LOC253962, LOC283089, LOC284023, LOC284385, LOC285084, LOC285375, LOC339442, LOC339807, LOC344967, LOC375190, LOC386758, LOC387723, LOC387895, LOC388553,
LOC388906, LOC391322, LOC399815, LOC401052, LOC401397, LOC439994, LOC440028, LOC441455, LOC595101, LOC641298, LOC641518, LOC642236, LOC642361, LOC642846, LOC643770, LOC644248, LOC646626, LOC646762, LOC647012, LOC653486, LOC728175, LOC728613, LOC728724, LOC729176, LOC729911,
LOC80054, LOC84856, LRIG2, LRMDA, LRP10, LRP6, LRRC58, LRRC8B, LRRC8E, LRRN3, LSG1, LSM3, LSMEM1, LSR, LURAP1, LYRM1, LYRM7, MACC1, MACROD1, MAN1B1, MAN2C1, MANF, MAP1LC3B2, MAP2K5, MAP2K7,
MAP3K1, MAP3K7CL, MAPK15, MAPK9, MAPKAPK5-AS1, MAPKBP1, MAPT, MARF1, MARS2, MAST2, MAU2, MBLAC2, MBOAT1, MBOAT7, MBTPS1, MC1R, MCM3AP-AS1, MCMDC2, MCRS1, MDK, MEAK7, MECR, MED18, MED24, MED26,
MED28, MED8, MEF2A, MEG8, MEGF9, MESD, MESP1, MESP2, METTL13, METTL17, METTL18, METTL21A, METTL25, METTL26, MGAT5B, MGC16142, MIB1, MIB2, MICAL3, MICALL1, MIF, MIMS1, MINDY4, MIR101-2, MIR106B,
MIR1181, MIR1197, MIR1226, MIR1248, MIR1287, MIR144, MIR145, MIR146B, MIR1470, MIR16-2, MIR181A2, MIR1914, MIR204, MIR2114, MIR22, MIR2392, MIR29C, MIR3124, MIR3155B, MIR320A, MIR326, MIR345, MIR3616, MIR3656, MIR3664,
MIR3691, MIR3714, MIR376C, MIR3936HG, MIR4252, MIR4270, MIR4281, MIR4311, MIR4453, MIR4476, MIR4497, MIR449C, MIR4523, MIR4639, MIR4664, MIR4683, MIR4703, MIR4725, MIR4727, MIR4729, MIR4732, MIR4738, MIR4772, MIR4784, MIR4798,
MIR4802, MIR500B, MIR592, MIR670, MIR760, MIR770, MKS1, MLF1, MLKL, MMP19, MMS19, MNX1, MOB3A, MON1B, MORN2, MORN5, MOSMO, MOSPD3, MPHOSPH6, MRM1, MRM2, MRNIP, MROH2B, MRPL10, MRPL20,
MRPL27, MRPL47, MRPL9, MRPS12, MRPS16, MRPS18C, MRPS33, MRPS7, MRTFA, MS4A3, MSS51, MTCH1, MTCP1, MTF1, MTHFD2L, MTIF2, MTMR1, MTRR, MUC20, MUC4, MUL1, MVP, MXD4, MXI1, MXRA8,
MYBBP1A, MYG1, MYLK-AS1, MYNN, MYO1D, MYO6, MYOC, MZF1, MZT2B, NAA50, NAT14, NCAPG, NCAPH, NCEH1, NCK1, NCLN, NCOA7, NCR1, NCS1, NDFIP2, NDOR1, NDUFA13, NDUFA2, NDUFA6, NDUFA8,
NDUFA9, NDUFAF1, NDUFAF8, NDUFB11, NDUFB5, NDUFS2, NDUFS3, NDUFS6, NDUFS8, NDUFV3, NEK10, NELFB, NEURL3, NFKBIZ, NHLRC2, NICN1, NICOL1, NIP7, NIPA1, NIPSNAP2, NKIRAS2, NLRC3, NME6, NMRAL1, NMRAL2P,
NMT2, NOBOX, NOL12, NOP10, NOP14, NOP14-AS1, NOPCHAP1, NOTCH1, NOTCH2NLA, NPHP1, NPM3, NQO1, NQO2, NR0B2, NR1H2, NR2C2, NRAD1, NRADDP, NRARP, NRCAM, NRG4, NRSN1, NSA2, NSMCE1, NSMCE2,
NSUN5, NT5DC1, NUBP1, NUDT1, NUDT17, NUDT4, NUDT4B, NUDT9, NUF2, NUP107, NUP133, NUP188, NUP210L, NUP88, NUPR1, NUTF2, NVL, OAS3, OAZ3, OCRL, ODAPH, OLAH, OMD, OOSP2, OR10K1,
OR4F15, OR4K15, OR51G1, OR52A1, OR52N2, OR56B4, OR6V1, OR9Q1, OSBP, OSTF1, OTOP1, OTOP2, OXR1, P4HA3, P4HB, PABIR2, PACRGL, PACS1, PACSIN3, PADI1, PAGE5, PAICS, PAK1IP1, PALB2, PAN2,
PAN3-AS1, PANK2, PAOX, PAQR7, PARK7, PARP14, PAX4, PBK, PBXIP1, PCCB, PCDHA8, PCDHB4, PCDHGB8P, PCNX3, PCOTH, PCP4, PCYOX1L, PCYT1B, PDAP1, PDCL2, PDE7A, PDGFA, PDGFB, PDGFRL, PDHB,
PDSS2, PEAK1, PELP1, PER3P1, PES1, PEX1, PEX11B, PEX26, PF4, PFN4, PGBD2, PGLS, PGLYRP4, PHB1, PHF2, PHF21A, PHKG1, PHKG2, PHLDA2, PHRF1, PHYH, PIANP, PIAS2, PIGG, PIGK,
PIGT, PIGX, PIK3IP1, PIP4K2B, PIP5K1B, PITHD1, PITPNC1, PKD1L2, PLA2G1B, PLAA, PLAG1, PLAGL2, PLAUR, PLD1, PLEKHA2, PLEKHH1, PLEKHH2, PLEKHN1, PLIN1, PLK4, PLOD1, PLOD3, PLSCR3, PLTP, PMM1,
PMS1, PMS2, PMS2P5, PNO1, PNPLA8, PODNL1, POFUT4, POLB, POLE, POLE2, POLE4, POLG, POLR1H, POLR2K, POLR3A, POLR3G, POLR3K, POM121C, POMK, POMT2, POP1, POP7, POU6F1, PPAT, PPCDC,
PPIC, PPIL3, PPM1E, PPM1L, PPME1, PPP1R1C, PPP1R21, PPP1R26, PPP1R9B, PPP2R5B, PPP2R5D, PPP4R1L, PPP4R3B, PPWD1, PQBP1, PRDM10-DT, PRELID3A, PRICKLE3, PRIM2, PRKAG1, PRKAR1A, PRMT1, PRMT2, PRMT5, PRMT7,
PRMT9, PRNP, PROX2, PRPF31, PRPF4, PRR29, PRR5-ARHGAP8, PRRT4, PRTFDC1, PRXL2C, PSMA3, PSMA4, PSMC4, PSMD13, PSMG1, PSMG3-AS1, PSORS1C2, PSRC1, PTCH2, PTDSS1, PTGR2, PTPDC1, PTPN2, PTPRH, PWP1,
PWP2, PXT1, PXYLP1, PYCR2, PYGB, QRSL1, RAB11FIP2, RAB11FIP3, RAB20, RAB22A, RAB24, RAB33B, RAB5A, RAB9B, RABGEF1, RAD17, RAD9A, RAMAC, RANBP2, RANGAP1, RAP1GDS1, RAPGEF6, RARA, RARS2, RASAL1,
RASGRP2, RASSF7, RASSF8, RBBP4, RBBP5, RBM10, RBM18, RBM34, RBM8A, RCBTB1, RCN2, RCOR2, RCOR3, RDH13, REEP3, RELA, RELB, RER1, REV3L, REXO4, RFC2, RFX1, RFXANK, RGS5, RHBDF1,
RHOBTB3, RHOV, RIDA, RIGI, RILPL2, RIMOC1, RIN1, RIPOR3, RITA1, RMDN3, RMRP, RNASEH1, RNASEH1-DT, RNASET2, RNF123, RNF130, RNF32, RNF32-DT, RNGTT, RNU4ATAC, ROCK1P1, RPIA, RPP25L, RPS5, RPS6KC1,
RPUSD1, RPUSD2, RPUSD4, RRAGC, RRN3, RRP15, RRP36, RRP7A, RSPH1, RSPRY1, RTF2, RTN4IP1, RTP3, RUNDC1, RUSC1-AS1, RUVBL1, RWDD4, RXFP1, RXRA, SAMD9L, SAP30BP, SAP30L, SARNP, SAT1, SAV1,
SBDSP1, SBK3, SBNO2, SCARB2, SCARNA11, SCGB1C1, SCLY, SCMH1, SCO1, SCPEP1, SCYL2, SDHAF4, SDHD, SDR39U1, SEC23A, SEC61A2, SECISBP2, SEH1L, SELENBP1, SELENOF, SELENOP, SELPLG, SEMA4B, SEPTIN7, SEPTIN7P2,
SERP1, SERPINA11, SESN1, SETD2, SETD4, SETD7, SF3B2, SFMBT1, SFR1, SFT2D1, SFXN4, SGF29, SGO1, SGSM3, SH2B1, SH3BGRL3, SH3KBP1, SH3TC1, SHBG, SHC2, SHFL, SHISA8, SHQ1, SIAH1, SIDT2,
SIRT6, SKA1, SKA3, SLBP, SLC10A4, SLC12A2-DT, SLC12A9, SLC13A4, SLC15A4, SLC17A6, SLC22A11, SLC24A2, SLC25A10, SLC25A14, SLC25A19, SLC25A29, SLC25A32, SLC25A40, SLC25A44, SLC25A46, SLC25A5-AS1, SLC25A53, SLC25A6, SLC26A2, SLC26A4,
SLC2A12, SLC30A4, SLC34A3, SLC35A4, SLC35D4, SLC35E2B, SLC35E4, SLC35G2, SLC37A1, SLC38A12, SLC38A5, SLC38A6, SLC38A7, SLC39A1, SLC3A2, SLC41A1, SLC43A2, SLC49A4, SLC52A2, SLC52A3, SLC71A2, SLC7A6OS, SLC9A5, SLC9A6, SLEAR,
SLF1, SLF2, SLPI, SMARCA1, SMARCD1, SMARCD2, SMARCE1, SMC2, SMDT1, SMG7-AS1, SMG9, SMIM13, SMIM5, SMIM7, SMOX, SMPD2, SMTN, SMUG1, SMURF2, SNAPC5, SNF8, SNHG1, SNHG7, SNORA14A, SNORA14B,
SNORA28, SNORA50C, SNORA56, SNORA65, SNORA71C, SNORA74B, SNORA75, SNORA81, SNORA9, SNORD114-1, SNORD116-4, SNORD18C, SNORD20, SNORD45A, SNORD5, SNORD50A, SNORD54, SNORD59A, SNORD65, SNORD66, SNORD77, SNORD97, SNRNP25, SNRPC, SNRPD2,
SNRPD3, SNX14, SNX24, SNX30, SOAT1, SON, SORD, SOX12, SOX18, SP1, SP100, SP140, SP9, SPACA9, SPAG17, SPAG4, SPAG5, SPAG5-AS1, SPAG8, SPATA31H1, SPATS2, SPCS1, SPEF1, SPHK1, SPMIP3,
SPOCD1, SPRR2D, SPRTN, SPRY2, SRM, SRPRA, SRXN1, SS18, SSBP1, SSNA1, SSR3, SSU72, SSUH2, SSX5, ST20, ST3GAL3, ST7, STAG3L2, STAG3L4, STARD4, STAT6, STEAP1B, STEAP3, STK3, STMP1,
STOX1, STPG1, STPG2, STRN, STT3A, STX4, STX8, STXBP4, STXBP5L, STYK1, SUDS3, SUGP2, SUGT1P1, SULT1A2, SULT6B1, SUMF2, SUN2, SUOX, SUPT5H, SUPT6H, SUZ12P1, SYAP1, SYCE2, SYNC, SYNE3,
SYNJ2BP, SYNJ2BP-COX16, SYVN1, SZT2, TADA2B, TAF10, TAF12, TAF13, TAF5L, TAGAP, TAOK1, TAPBPL, TARS2, TAS2R3, TATDN1, TBC1D10B, TBC1D22A, TBC1D2B, TBC1D32, TBC1D9B, TBCEL, TBK1, TBKBP1, TCEAL5, TCEANC,
TCIM, TCN2, TCP11L2, TDG, TDP2, TEFM, TEKTIP1, TENT4A, TEP1, TERF1, TESK1, TFF3, TFIP11, TGFB2, TGFBRAP1, TGIF2, THAP4, THAP8, THOC1, THOC7, THRB, THRSP, TICAM1, TICAM2, TIFA,
TIGD2, TIGD6, TIGD7, TIMM17A, TIMM22, TIMM44, TIMM8B, TIPARP-AS1, TIPIN, TIRAP, TK1, TLCD3A, TLE2, TLNRD1, TLR5, TMC8, TMED1, TMED8, TMEFF1, TMEM102, TMEM117, TMEM126B, TMEM127, TMEM128, TMEM131L,
TMEM138, TMEM150A, TMEM154, TMEM167A, TMEM17, TMEM186, TMEM198B, TMEM203, TMEM205, TMEM230, TMEM234, TMEM248, TMEM250, TMEM253, TMEM255B, TMEM37, TMEM50A, TMEM53, TMEM59, TMEM67, TMEM70, TMEM91, TMTC3, TMX2, TMX2-CTNND1,
TNFAIP1, TNFRSF11A, TNFRSF13C, TNIK, TNK2, TNRC6B, TOMM6, TOP3A, TOR1AIP1, TP53INP2, TPGS2, TPPP3, TPST1, TRADD, TREX1, TRIM14, TRIM21, TRIM25, TRIM32, TRIM35, TRIM37, TRIM42, TRIM58, TRIM8, TRIO,
TRIP4, TRMT11, TRMT44, TRMT61A, TRNP1, TRPM2, TRPM6, TRPV2, TSC22D3, TSNARE1, TSPAN1, TSR2, TTC13, TTC19, TTF1, TTI2, TTLL5, TTYH2, TUBA1A, TUBGCP6, TUFM, TULP2, TUT1, TWF2, TXNDC2,
TYK2, TYMSOS, TYW1B, TYW5, U2AF1, UBAC2-AS1, UBE2D3, UBE2D4, UBE2E2, UBLCP1, UBOX5, UBR1, UBXN11, UCHL3, UFL1, UGGT2, UGT1A5, ULK1, ULK4, UMPS, UNC119, UNC119B, UNC13D, UNC50, UNC93B1,
UQCR11, UQCRFS1, URB1, URB1-DT, URGCP, URGCP-MRPS24, USO1, USP12, USP13, USP31, USP35, USP4, USP5, USP51, UTP25, UTP4, VAC14, VAMP4, VCF1, VCPKMT, VESTAR, VIRMA, VPS11, VPS13B, VPS26C,
VPS28, VPS35, VRK3, VTRNA1-1, VTRNA1-2, WAPL, WASH2P, WASHC2A, WASHC2C, WASHC5, WBP2, WDFY3, WDFY3-AS2, WDR11, WDR24, WDR37, WDR6, WDR62, WDR83OS, WDR97, WFDC12, WFDC13, WFDC3, WHAMMP3, WNT8A,
XAB2, XBP1, XK, XPC, XPO5, XRCC4, XRCC5, XTBD1, YIPF6, YJU2, YTHDF3, ZBED1, ZBED5, ZBED8L, ZBP1, ZBTB21, ZBTB3, ZBTB39, ZC3H10, ZC3H12C, ZCCHC13, ZCCHC14, ZCCHC9, ZDHHC12, ZDHHC13,
ZDHHC16, ZDHHC19, ZDHHC7, ZDHHC9, ZFAT, ZFAT-AS1, ZFP37, ZFPL1, ZFYVE26, ZFYVE9, ZHX3, ZKSCAN2, ZMAT5, ZMIZ1, ZMYM4, ZNF134, ZNF143, ZNF169, ZNF174, ZNF181, ZNF182, ZNF195, ZNF20, ZNF204P, ZNF213,
ZNF22-AS1, ZNF225, ZNF226, ZNF230, ZNF248, ZNF250, ZNF260, ZNF263, ZNF264, ZNF271P, ZNF292, ZNF3, ZNF32, ZNF33B, ZNF346, ZNF35, ZNF391, ZNF397, ZNF408, ZNF416, ZNF428, ZNF438, ZNF45, ZNF460, ZNF462,
ZNF473CR, ZNF490, ZNF493, ZNF501, ZNF510, ZNF524, ZNF546, ZNF555, ZNF560, ZNF566, ZNF571, ZNF574, ZNF575, ZNF579, ZNF582, ZNF584, ZNF585A, ZNF585B, ZNF613, ZNF614, ZNF622, ZNF623, ZNF641, ZNF672, ZNF691,
ZNF697, ZNF7, ZNF70, ZNF702P, ZNF709, ZNF740, ZNF75A, ZNF764, ZNF77, ZNF782, ZNF789, ZNF791, ZNF815P, ZNF830, ZNF837, ZNHIT1, ZRANB3, ZSCAN12, ZSCAN2, ZSCAN21, ZSCAN25, ZSCAN30, ZSCAN32, ZSWIM3, ZWINT

Set: CHD1 K562 hg19
